# PANC0327

Organism: Homo sapiens
Source: Harmonizome dataset DepMap CRISPR Gene Dependency
Set type: cell line
Association: gene-cell line associations by sensitivity of cell line to gene knockdown
Measurement: relative cell proliferation

Pancreatic Adenocarcinoma cell line (Cancer Dependency Map)

Genes (1021):
STK33, CATSPERH, FRMD8, FAM3C, C2CD3, C20orf173, PAAF1, FOLR1, CHRM1, SCGB2A2, FCHSD2, SPINDOC, UGT1A10, FADS3, TRPT1, SLC22A11, NRXN2, CLEC3B, PDE2A, SLC22A6, UCP3, ANKRD13D, UCP2, CORO1B, SLC25A45,
ARHGEF17, MRGPRF, RELT, IL18BP, P4HA3, SAXO4, MRGPRD, DAGLA, ENDOU, ASRGL1, FCGR3A, AS3MT, GPR4, SLC22A10, CATSPER2, TAB1, UGT1A1, DNAJC4, NADSYN1, CYSTM1, GAL, ELMOD2, ABHD6, ZFPL1, SPEM1,
KCTD19, PTPRCAP, ACY3, LALBA, CPT1A, WDR19, SYT12, PCYOX1L, RNF121, KDF1, CCDC157, LARP1B, ZNF729, DNAJB13, TPPP3, SPTBN2, RPEL1, MYOZ1, PSORS1C2, CHADL, STK32A, SDSL, PPP2R5B, GPR152, TMEM236,
DNASE1L3, CABP2, TMEM207, STARD10, TAS2R8, DPP3, C1GALT1C1, IFT122, MUC22, PHF7, SCUBE2, ZFP90, DHCR7, ARAP1, GUCA2B, ADGRG6, BATF2, CDH16, FGF3, SSH3, FLRT1, ZCWPW1, SCGB1A1, LRRN4CL, ZNF107,
HIGD1C, SLC22A16, SH3BP1, FGF19, TCEAL7, SNX15, CCDC172, HSDL2, LGALS1, CERS5, TMEM179B, COL4A4, CNGB1, VASN, MICAL2, DAG1, PTPN5, LGALS12, SPPL3, C22orf42, CPN2, SYT7, ATP1B2, PLEKHB1, COA4,
PHF10, AGBL2, ZNF287, CDC42BPG, TRAP1, PCBP4, TBX10, TTC39A, FKBP2, EFCAB14, C10orf62, ACP5, SAC3D1, ZNF227, SLC22A12, LRRC51, GCNA, LURAP1, VEGFB, MYL3, AGRP, SLC51B, FGF4, CDH1, OVOL1,
NAALADL1, BMAL1, CES3, KCNK2, ANO1, TPCN2, IL17B, TMEM134, IFT38, CNTFR, RAPSN, P2RY6, GEN1, PTPN3, GCK, GPAT3, SLC22A25, SIPA1, TMEM116, P4HA2, MXD1, ODF2, TMEM202, TNFSF12, RASL12,
SSX7, LTBP3, PKIG, PLA2G3, CABP4, KRTAP5-9, TIGD3, C11orf16, CLCNKB, GLS2, APOL3, PLCB3, SRARP, LRFN4, CCDC146, IGHMBP2, USP54, ACAD10, GEM, ETFDH, TPPP2, VAMP1, CREBL2, TCEAL5, LINGO4,
TRAF3IP3, PHOX2A, RPGRIP1L, ZNF429, NKAIN1, ATP4B, AOX1, BCL6B, CABP1, ADAM30, PLA2G15, GNAT1, DNAL4, NPAS4, CAPN1, SNX9, HERC5, EML3, GGA1, CTRC, VWCE, TOP6BL, PITPNM1, CCL24, SCD5,
DMWD, MICU2, CNIH2, COL4A2, CCDC73, KIF4B, ELANE, CTSW, CDKN3, KCNK7, PELI3, L2HGDH, CFAP92, KLRB1, TENT2, ABCG5, ACP6, ZFP69B, GABARAPL1, ATP8B1, CAPG, MAJIN, INPPL1, NQO2, LAMB2,
CREB3L1, SMAP2, TTC19, PYROXD2, GPHA2, GPR55, TAX1BP3, BBS1, GPR137, ZBTB3, NEURL4, RAET1E, ARMC2, NEURL1, FAM89B, ZNF124, YIF1A, CDC42EP2, CALHM2, C18orf32, FBXO16, CTNND1, ERICH6B, GPR162, SLC22A4,
LRRC10, CCDC32, EDN1, DNAAF19, TMEM267, CCDC136, HSPB7, HCRTR1, PROM1, DAGLB, GAST, RBPMS2, PRICKLE4, NAA40, RASAL1, RAB20, FERMT3, KNSTRN, TMPRSS7, IFT81, CTTN, PEBP4, CAPSL, PEX3, DYRK3,
PDP2, BSCL2, IL38, FOXJ3, MAOA, IQCF5, PLEKHO1, CDC34, SCAMP5, SAR1B, MUSK, LEMD1, CYP2C18, FAM168A, NUDT22, CIRBP, CCDC88B, GCHFR, TGM5, ZNF302, EFEMP2, CD27, CATSPER1, NUDT8, TCP10L,
IRF6, BBS5, CPLX3, AP2A1, DUOX1, SLC15A1, KDELR3, IQGAP2, PLSCR3, CAB39L, AZIN2, F11R, DUOXA1, APOBEC3A, TNFRSF10C, QPRT, REEP2, LRIT2, ESRRA, NAA60, MX2, ADGRB2, MYBPC3, GMEB1, STPG4,
BEST3, OSM, GAS2L2, LRRC36, FLYWCH1, CCDC28B, ARG1, FGF21, MOGAT2, CPSF7, PACS1, SELENBP1, SMIM14, GAL3ST3, ATG2A, AKR1A1, TMLHE, GRK2, TRAK2, BSND, TTC9C, NLGN2, TM7SF2, LRP5, EOGT,
GMFB, LRRC63, PRELID2, AIP, NMBR, A2M, GSK3B, ERMAP, ATG16L2, GASK1A, DMC1, OSBP2, CD248, ARMC8, KIAA1755, SLC13A5, OLAH, FAM47A, IDE, MREG, CCDC158, RASGRP2, FAM133A, INPP5J, ACYP2,
CYP2C9, MCPH1, POLD4, C17orf107, RHOD, AFDN, PLA2G1B, NAPB, HABP2, PLK5, PIPOX, ZFAND2A, BCL7A, NEK3, ARL13A, DDO, ELOVL3, TMEM53, VSX2, C1QTNF3, DGAT2, TFEC, OPRD1, ABCG8, TAC3,
ESYT3, CES2, B3GLCT, FAM216A, CNDP2, MEF2B, BCAS4, IFT70B, DNAH1, GJB2, CD38, STH, PLA2G4E, GDF15, ZBTB26, SLC25A44, TEX9, EFCAB12, SCGB2A1, EPGN, AAGAB, MCHR2, PRDX5, MANEA, DTX1,
LAT, ANKRD6, TLR9, GALM, GOLT1A, PTGDR, VIPR1, HMGN4, CREB3L4, BDH2, MFAP2, MCU, SLC2A4, KCTD11, TMEM95, RBP5, FYCO1, TMIE, OAS2, RAB3B, GMCL1, CNBD2, MISP, CYP8B1, GSTCD,
OAZ3, CTSF, UROS, STIP1, DYNLT1, COL8A2, ARMCX4, INVS, MYO15A, AVPI1, PUS7, TBC1D30, ZNF205, TAS2R4, IFNB1, ADCY5, ENTPD6, MAP3K11, IL21R, DLG1, SLC4A9, STYX, DNAJC22, INMT, CSTL1,
CCDC182, STX11, AP5B1, HMBOX1, ELFN1, GSTP1, SLC60A1, SLC25A30, SERAC1, NUP188, IFNA6, SEC14L3, NT5C3A, IFNA10, IDI1, FADS2, RAX, TNIP2, KLHDC8B, MACF1, FAM13A, CLDN19, PIGK, ZNF283, ZNF41,
PARD6B, CCR1, FAM9B, SZRD1, SLC22A14, TMED6, TLDC2, DNAJB9, CRB2, MECP2, SUN2, ADISSP, PLEKHM3, TNNC1, ASIC2, SLC23A1, POLB, IQCF6, TOLLIP, FOXRED2, KCNE3, CCDC144A, CCDC97, GPRC5D, SCARB1,
NADK, P2RY2, GORASP2, ABCG1, HDHD2, DNAJC27, OGFOD2, CARNS1, THEM4, FLACC1, RTBDN, RUFY3, ADGRG3, ABCB9, CNPY3, SLC22A9, HIF1A, APOD, CEACAM16, TMEM14A, ENTPD5, RPS6KA4, IRAK3, TNFRSF13B, SENP8,
EHD4, IL10, PPEF2, H3-4, GNGT1, DNAJB14, CASK, C5AR1, YY2, TGM7, SLC36A2, NIF3L1, CFAP96, SLC11A2, FNDC5, ADCY4, GP5, PIWIL2, TMIGD3, COL8A1, SLC6A9, TUBAL3, G6PC2, RTP2, FGF17,
GPR19, UBXN10, C11orf86, DDB2, PPT1, SGPL1, RGS1, S100A8, ACVR1B, TDRD3, SCGB1D1, TEX35, PLAC8, TMEM125, HMOX2, SEZ6, STYXL1, TMPRSS12, N4BP2L2, ZFP1, TXNDC12, TNS2, KRTAP12-3, AKR1E2, MOGAT1,
ANXA9, ZUP1, RTN4RL1, C2orf66, KYAT3, ELSPBP1, ITIH4, MAP4K2, DEFB125, PRPSAP2, CC2D2A, PPME1, CABP5, MPL, DOK7, ZNF213, TMEM268, LUZP4, PLD2, EPS15L1, CCDC24, CBR1, PHLDB3, APOL6, ZNF677,
RNF111, DMAC2L, SYCE1, PUS10, PRMT9, NEUROG1, ZNF234, SNAP91, FADD, AZU1, PLLP, HSD3B7, F11, ATP6V0A1, BEAN1, KCNN4, NTN5, PLA2G12B, ADIRF, FAM3B, PTGES, AFTPH, MAGEC3, ESRP1, ARL4A,
CLCN3, DNALI1, SLC34A1, FAM9C, FBXO42, PPP2R5A, DUSP18, RWDD2B, ASGR2, GNPNAT1, KCNJ6, ABHD13, WNT8B, CALHM1, ZNF385B, PARP3, ZNRD2, BMP1, TOM1L2, SPAG1, RAB15, CDKN1A, ZNF714, FBXO43, BASP1,
CASQ2, DYNLT3, KMT5B, MDK, IP6K1, CPLX4, JCAD, CELA2B, TMEM174, PRSS50, PITPNM2, DCDC2B, SLC26A5, SFI1, SZT2, TMOD4, TFF3, TIGD7, DYM, SRL, IFT27, ANKRD44, B3GNT1, TAX1BP1, SELL,
HAL, COL2A1, SMIM5, C1QTNF7, CCDC38, DCAF16, CCR3, ARHGAP4, EFNA4, ZNF10, F10, NRK, ZNF543, CFAP251, TIAL1, KCNH3, CBX6, GYS2, ALDH6A1, SLC24A1, SCGB1D4, ATG10, VN1R2, USP4, PLGRKT,
SLC26A6, KIF20B, C5, TMEM67, FBF1, RHO, DGKG, RIPPLY1, STEAP4, CHRNB1, FAM217A, SNAI3, NKAIN2, PRELID3A, SHOC1, APOBEC3H, SPATS2L, F2RL2, ZNF576, GDI2, R3HCC1, RCE1, SLC29A2, RGS8, OTOG,
PIGZ, SPESP1, PLAAT5, STAB1, GALNT9, DEGS1, ADH6, CRHR1, GSKIP, NRIP3, GTPBP1, CFAP144, TNK2, ALPP, CMTM3, SMPD3, RENBP, CITED1, NLRC4, SPO11, GABRQ, SPATA17, PCDHA9, CASP9, KREMEN2,
CAMK2D, AFAP1L1, CIP2A, GCGR, RGS10, METTL6, NCOA7, UTS2R, TASL, GSTO1, GCLM, PPP2R2A, CALHM4, GNG3, HOGA1, RCOR2, ALDH2, MAP1A, C4BPA, TMEM151A, XKR9, CLEC10A, F2, ALDH3A1, BMX,
THADA, NCR3, ANKRD12, MEIS3, PC, MAB21L3, IFI6, ENTPD4, PLEKHA3, MAP9, CCNB2, CBX3, SESN2, NFKBIL1, BAD, CXorf66, KCNJ10, DEFB116, ENG, SUOX, PLAAT2, CDK18, TAF7L, CTNNA1, TMEM31,
ELOVL2, IQCN, HBEGF, BTC, PDCD1LG2, SPRING1, RHBDL2, HLA-DRB1, ACY1, PNCK, VTCN1, ELF5, CTLA4, LIPM, ELK4, CAV1, PTPRN, ELN, BRMS1, CHRNA10, KANK2, MEIOB, USP44, ANKRD61, USP26,
NPC1L1, TMEM79, ASCL3, KLF17, HEXB, FATE1, CSF3, ST3GAL3, FOCAD, USP18, PRPH2, EEF1A2, SLC2A8, SLC16A10, HGF, DEFB118, ADAM11, SDHAF2, ARHGAP1, CMTM1, OTUB1, ACBD4, LLGL2, TMEM160, AFP,
SULT1C4, PLEKHG1, UCN3, VPS37C, BCL2L10, NT5C1A, CBS, ITGB1BP1, SNX22, CHRNA9, TSPAN3, ASB13, NLRP10, FARP2, MTHFD2L, TRIP13, TRAK1, CHRM5, ANXA2, ENPEP, PRSS35, AOC3, SORBS3, NKG7, WASL,
EXOC3L1, FASTKD2, P3H2, ALDH4A1, ATP11A, ZNF385D, NUP210L, POU6F2, TULP3, YPEL2, ZNF706, SMG9, SLC38A10, DUSP14, TPRG1, VSIR, VDAC3, PLPBP, PALM, PLAGL1, NUPR1, HNRNPUL2, SYNRG, DRC10, ALDH1L2,
HOMER1, KRT222, ARG2, OXER1, CD14, CERS2, YY1AP1, WNT8A, IL32, EPO, ZNF775, PCNX3, PDCL2, LAG3, CORO7, PTPRA, KLC4, GRTP1, PNMA2, PRDM9, FABP4, IDH2, USP17L10, MAGEB17, SH2D7,
FAM229B, FUCA2, WFDC3, PIGR, MSH5, KCNK15, ADRB3, DESI1, UBOX5, PTGR2, ZNF624, THRAP3, SPATA24, SLC16A12, CFAP70, SLC9A5, TMEM82, KIF25, WDR31, FSBP, PSAPL1, PBLD, S100P, CCDC110, PLA2G4B,
TRIM63, EXOC3L2, USH1C, CMA1, ATP8B2, MAGEA4, C10orf120, RIN1, DHTKD1, PCBD2, CHRDL2, DUS3L, GANC, GRK4, GNRH2, TBC1D10C, FAS, ITGB1BP2, ALS2CL, IL36B, PPM1J

Link: https://depmap.org/portal/cell_line/ACH-000139
